Disease: ACTH-independent macronodular adrenal hyperplasia 1
Species: Rattus norvegicus
Database: Rat Genome Database disease ontology annotations
Description: An ACTH-independent macronodular adrenal hyperplasia that has material basis in somatic mutation in the GNAS gene on chromosome 20q13.32.
Identifier: DOID:0111623
Synonyms: ACTH-independent adrenal Cushing syndrome, somatic; ACTH-independent Cushing syndrome; ACTH-independent macronodular adrenocortical hyperplasia; adrenal Cushing syndrome, due to AIMAH; adrenocorticotropic hormone-independent macronodular adrenal hyperplasia; AIMAH
Parent terms: is a ACTH-independent macronodular adrenal hyperplasia; is a Cushing Syndrome
Evidence codes: ISO sequence orthology

Genes annotated directly (3):
- Gcgr (glucagon receptor): ISO from CTD PMID:20529775
- Gnas (GNAS complex locus): ISO from CTD; ISO from OMIM; ISO from ClinVar PMID:10980525; 1 more
- Armc5 (armadillo repeat containing 5): ISO from CTD
